Organism: Homo sapiens
Source: Harmonizome dataset GO Molecular Function Annotations 2025
Set type: molecular function
Association: gene-molecular function associations from curated gene annotations
Measurement: association by literature curation

Genes (10):
- GABRA3 (gamma-aminobutyric acid type A receptor subunit alpha3)
- GABRA1 (gamma-aminobutyric acid type A receptor subunit alpha1)
- GABRA4 (gamma-aminobutyric acid type A receptor subunit alpha4)
- GABRG1 (gamma-aminobutyric acid type A receptor subunit gamma1)
- GABRG3 (gamma-aminobutyric acid type A receptor subunit gamma3)
- GABRG2 (gamma-aminobutyric acid type A receptor subunit gamma2)
- GABRA6 (gamma-aminobutyric acid type A receptor subunit alpha6)
- GABRE (gamma-aminobutyric acid type A receptor subunit epsilon)
- GABRA2 (gamma-aminobutyric acid type A receptor subunit alpha2)
- GABRA5 (gamma-aminobutyric acid type A receptor subunit alpha5)

Gene set: benzodiazepine receptor activity
Combining with benzodiazepines, a class of drugs with hypnotic, anxiolytic, anticonvulsive, amnestic and myorelaxant properties, to initiate a change in cell activity. (Gene Ontology, GO_0008503)
Link: http://amigo.geneontology.org/amigo/term/GO:0008503
